Organism: Arabidopsis thaliana
Source: Gene Ontology annotations
Aspect: biological process
Evidence codes: IEA electronic annotation

Genes annotated directly (2):
- ABCC1 (multidrug resistance-associated protein 1): involved in, IEA
- CAD1: involved in, IEA

GO term: phytochelatin transmembrane transport
The process in which a phytochelatin is transported across a membrane. Phytochelatins are a group of peptides that bind metals (Cd, Zn, Cu, Pb, Hg) in thiolate coordination complexes.
Identifier: GO:0071994
Synonyms: phytochelatin membrane transport
Parent terms: is a transmembrane transport; is a phytochelatin transport
